Set: negative regulation of T cell activation (GO:0050868)
Species: Danio rerio
Database: FishEnrichr library GO Biological Process 2018
Set type: genes annotated to a Gene Ontology biological process

Genes (13):
tnfaip8l2b, hhla2b, dusp3b, si:ch211-24o10, tnfaip8l2a, si:dkey-22i16, dusp3a, LOC103909728, si:dkey-15j16, si:ch211-241b2, pag1, hhla2a, ripor2
